# chl1

Organism: Homo sapiens
Source: Harmonizome dataset GeneRIF Biological Term Annotations
Set type: biological term
Association: gene-biological term associations from literature-supported statements describing functions of genes
Measurement: association by literature curation

Genes (10):
- MIR151A (microRNA 151a)
- MIR10A (microRNA 10a)
- CHL1 (cell adhesion molecule L1 like)
- CNTN4 (contactin 4)
- BACE1 (beta-secretase 1)
- BMP4 (bone morphogenetic protein 4)
- MIR182 (microRNA 182)
- CNTN6 (contactin 6)
- CHRDL1 (chordin like 1)
- FANCM (FA complementation group M)
